Organism: Mus musculus (genes given as human orthologs)
Source: Harmonizome dataset MPO Gene-Phenotype Associations
Set type: phenotype
Association: gene-phenotype associations from phenotyping studies of knockout mice
Measurement: association by various assays depending on phenotype

Genes (15):
NT5E, CALCB, AGTR2, CYBB, NOTCH3, KCNK6, NPPA, NOS3, PLA2G4A, MAS1, APOE, PTGER4, BMPR2, PTGS1, PTGER3

Set: abnormal vascular resistance
deviation from the normal force opposing the flow of blood through a vascular bed; it is equal to the difference in blood pressure across the vascular bed divided by the cardiac output (Mammalian Phenotype Ontology, MP_0005532)
Link: http://www.informatics.jax.org/searches/Phat.cgi?id=MP:0005532
